Organism: Mus musculus
Source: Alliance of Genome Resources disease annotations
Evidence codes: IEA electronic annotation

Associated genes (3):
- Meis1 (Meis homeobox 1): implicated via orthology, IEA based on CUP9 (Sce)
- Meis3 (Meis homeobox 3): implicated via orthology, IEA based on CUP9 (Sce)
- Meis2 (Meis homeobox 2): implicated via orthology, IEA based on CUP9 (Sce)

Further genes annotated to more specific terms (190):
Thbd, Ercc1, Il5, Tal2, Cyp2d10, Dkc1, Cd79b, Fga, Tal1, F3, Cd163, Notch1, Cyp2d40, Cyp3a44, Rpl10l, Pax5, Il1rn, Nat3, Abcg3, Trp53, Dntt, Cd46, Hdac2, Nqo1, Phf6,
Fas, Brd2, Csf3, Gpx1, Hmga1, Dnmt3a, Ezh2, Bcl11a, Apoe, Tcl1, Cyp3a59, Myc, Pdgfra, Cfb, Tnfrsf10b, H2-Aa, Cyp2d26, Cyp2b9, Gfi1b, Cyp2d12, Hdac1, Tlx1, Abcb1b, Jak1, Cd86,
Hmga2, Gstp2, Kdm3b, Gpi1, Nat1, Cyp2d34, Cyp2d9, Akr1c21, Cyp3a11, Gstp1, Kdm2b, H2-Ab1, Dnmt3b, Abl1, Cntn2, Pramel13, Dbp, Nras, Tpmt, Abcg2, Zeb2, Lmo2, Il10, Nup98, Itpa,
Tes, Il6, Cyp2b10, Gnas, Cdkn2b, Mefv, Cd80, Gstm6, Tcn2, Cdkn2a, Akr1cl, Cyp3a13, Cyp3a25, Mtrr, Cyp2b23, Tm9sf2, Akr1c6, Mtr, Tesl1, Cyp3a41a, Dot1l, Cyp3a41b, Bax, Kdm6a, Jak3,
Pten, Hfe, Cyba, Gnb1, Bcl2l1, Cd68, Crebbp, Irf4, Lyl1, Cspg4, Ctla4, Ms4a1, Bcr, Rpl10, Nos3, Icam1, Ccdc50, Card11, Gsr, Gstp3, Flt3, Cbl, Tef, Cyp2b19, Snrpe,
Abcc2, Akr1c13, Aicda, Akr1c20, Ikzf1, Dpyd, Ccnd1, Cd40lg, Cyp2d11, Abcb1a, Mthfr, Hdac4, Eng, Cast, Bcl2, Cxcr4, Tyms, Xrcc1, Ercc2, Cyp2d22, Ttc12, Nup214, Ifng, Hlf, Gstm3,
F13a1, Nbn, Stat5a, Il1a, Foxp3, Kmt2a, Tnf, Myb, Gh, Kras, Tfpi, H1f2, Akr1c14, Pon1, Gstt1, Nat2, Gstm2, Rpl5, Cd274, Dhfr, Pecam1, Fcgr4, Btk, Abo, Gstm1,
Cyp1a1, Cd40, Akr1c18, Tert, Tnfsf13, Hk1, Ctcf, Il1b, Ephx1, Akr1c12, Notch3, Rpl11, Cyp3a16, Akr1c19, Cyp2b13

Disease: acute leukemia
A lymphoid leukemia that occurs when a hematopoietic stem cell undergoes malignant transformation into a primitive, undifferentiated cell with abnormal longevity producing large numbers of white blood cells to be produced and enter the blood stream.
Identifier: DOID:12603
Synonyms: stem cell leukaemia; stem cell leukemia
Parent terms: is a lymphoid leukemia
Child terms with annotated genes: acute lymphoblastic leukemia (192); acute biphenotypic leukemia (1)
